# split hand-foot malformation

Organism: Danio rerio
Source: Alliance of Genome Resources disease annotations
Evidence codes: IEA electronic annotation

A bone development disease characterized by malformation of the central rays of the autopod and presenting with syndactyly, median clefts of the hands and feet, and aplasia and/or hypoplasia of the phalanges, metacarpals, and metatarsals. Some patients also have mental retardation, ectodermal and craniofacial findings, and orofacial clefting.

Associated genes (1):
- map3k20a (mitogen-activated protein kinase kinase kinase 20a): implicated via orthology, IEA based on Map3k20 (Mmu)

Further genes annotated to more specific terms (4):
- tp63 (tumor protein p63)
- dlx6a (distal-less homeobox 6a)
- dlx5a (distal-less homeobox 5a)
- wnt10b (wingless-type MMTV integration site family, member 10b)

Identifier: DOID:0090020
Synonyms: lobster-claw deformity; split hand/foot malformation; split-hand deformity; split hand foot deformity
Parent terms: is a bone development disease; is a Congenital Limb Deformities
Child terms with annotated genes: split hand-foot malformation 1 (2); split hand-foot malformation 4 (1); split hand-foot malformation 1 with sensorineural hearing loss (1); split hand-foot malformation 6 (1)
